mRNA 3'-splice site recognition
Sus scrofa, Gene Ontology annotations

Recognition of the intron 3'-splice site by components of the assembling U2- or U12-type spliceosome.

Identifier: GO:0000389
Synonyms: nuclear mRNA 3'-splice site recognition
Parent terms: is a mRNA splice site recognition
Aspect: biological process
Evidence codes: IBA biological aspect of ancestor; IEA electronic annotation

Genes annotated directly (2):
- ISY1 (ISY1 spliceosome associated protein): involved in, IBA
- SLU7 (SLU7 homolog, splicing factor): involved in, IEA
